Organism: Mus musculus
Source: miEAA, miRPathDB GO Biological process mature

microRNAs (5):
mmu-miR-151-3p mmu-miR-1a-3p mmu-miR-206-3p mmu-miR-378b mmu-miR-463-3p

microRNA set: temperature homeostasis
